Gene set: T Helper cell:Blood
Species: Homo sapiens
Database: Enrichr library CellMarker Augmented 2021
Set type: marker genes of a cell type
Resource: http://biocc.hrbmu.edu.cn/CellMarker/

Genes (103):
PSTPIP1 C1orf162 NCF1B MYO1G FGR FERMT3 NCF1 SASH3 IL2RG PLCB2 PIK3R6 PTPRC JAML TYROBP CLEC12A CST7 NCF4 S1PR4 IL10RA TBC1D10C ITGAL CEACAM21 CSF2RB HCK GIMAP5
LCP2 CD84 TNFSF8 MNDA TRAF3IP3 CYTIP CD53 TAGAP CORO1A CXCR2P1 WAS TSPAN32 PIK3R5 LILRB2 SELL ITGAM GPR65 SPI1 RNASE6 AIF1 AOAH RASAL3 MYO1F NCF1C ARHGAP30
RGS18 SNX20 NFAM1 TIPE2 ACAP1 CFP LST1 PLEK EVI2B CD37 HCST CD300A NCKAP1L CCR2 FCER1G CR1 ITGAX LY86 IL16 BIN2 SLA CD244 GIMAP1 PARVG C11orf21
JAK3 CD2 CD300LF GMFG ITGB2 TMC8 LILRA1 LSP1 CD48 VNN2 DOK2 SIGLEC9 CD4 GP1BA SELPLG CD3E RASGRP4 CYTH4 APOBR NKG7 HK3 DPEP2 HCLS1 ARHGAP25 ARHGAP9
IKZF1 GAPT CD52
